Structure: adult fruitless pMP-c (female) neuron
Species: Drosophila melanogaster
Database: Alliance of Genome Resources curated wild-type expression
Description: Adult female fruitless neuron that has its cell body in the posterior medial protocerebrum (Cachero et al., 2010). There are approximately 12 of these cells per hemisphere (Cachero et al., 2010).
Identifier: FBbt:00110503
Synonyms: female pMP-c neuron
Parent terms: is a adult fruitless pMP-c neuron; part of female organism

Genes expressed here (1):
- fru (fruitless): (adult stage, in situ reporter) PMID:20832311
